Organism: Homo sapiens
Source: TransmiR v3, ChIP-seq

Level 1: binding at a predicted promoter (20):
hsa-mir-4425, hsa-mir-1302-1, hsa-mir-3648-2, hsa-mir-2276, hsa-mir-10396a, hsa-mir-615, hsa-mir-3921, hsa-mir-7978, hsa-mir-8065, hsa-mir-3185, hsa-mir-8083, hsa-mir-4638, hsa-mir-508, hsa-mir-6779, hsa-mir-489, hsa-mir-653, hsa-mir-130b, hsa-mir-4671, hsa-mir-301b, hsa-mir-12136

Level 2: binding at a promoter supported by high-throughput data (7):
hsa-mir-6866, hsa-mir-3198-2, hsa-mir-6804, hsa-mir-6802, hsa-mir-196a-1, hsa-mir-6803, hsa-mir-4485

Transcription factor: PRKCQ (protein kinase C theta)
